Organism: Macaca mulatta
Source: Gene Ontology annotations
Aspect: biological process
Evidence codes: IBA biological aspect of ancestor; IEA electronic annotation

Genes annotated directly (2):
- A0A5F8ALB9: involved in, IBA
- ATXN3 (ataxin 3): involved in, IBA

Genes annotated directly: involved in, IEA; IBA (5):
AKT1S1, ATM, CASTOR2, NPRL2, SESN1

Genes annotated directly: involved in, IBA; IEA (13):
- YWHAH (tyrosine 3-monooxygenase/tryptophan 5-monooxygenase activation protein eta)
- SESN3 (sestrin 3)
- DEPTOR (DEP domain containing MTOR interacting protein)
- RNF152 (ring finger protein 152)
- KPTN (kaptin, actin binding protein)
- SZT2 (SZT2 subunit of KICSTOR complex)
- TSC2 (TSC complex subunit 2)
- PRKAA2 (protein kinase AMP-activated catalytic subunit alpha 2)
- ITFG2 (integrin alpha FG-GAP repeat containing 2)
- NPRL3 (NPR3 like, GATOR1 complex subunit)
- KICS2 (KICSTOR subunit 2)
- PRKAA1 (protein kinase AMP-activated catalytic subunit alpha 1)
- SESN2 (sestrin 2)

Genes annotated directly: involved in, IEA (27):
- CASTOR1 (cytosolic arginine sensor for mTORC1 subunit 1)
- GABARAP (GABA type A receptor-associated protein)
- MAPK3 (mitogen-activated protein kinase 3)
- NLK (nemo like kinase)
- NPC1 (NPC intracellular cholesterol transporter 1)
- OTUD7B (OTU deubiquitinase 7B)
- PELI1 (pellino E3 ubiquitin protein ligase 1)
- PRKACA (protein kinase cAMP-activated catalytic subunit alpha)
- PRKACB (protein kinase cAMP-activated catalytic subunit beta)
- PSENEN (presenilin enhancer, gamma-secretase subunit)
- RNF167 (ring finger protein 167)
- SAR1A (secretion associated Ras related GTPase 1A)
- SAR1B (secretion associated Ras related GTPase 1B)
- SIRT1 (sirtuin 1)
- SPAAR (small regulatory polypeptide of amino acid response)
- STING1 (stimulator of interferon response cGAMP interactor 1)
- STK11 (serine/threonine kinase 11)
- TBC1D7 (TBC1 domain family member 7)
- TBK1 (TANK binding kinase 1)
- TSC1 (TSC complex subunit 1)
- UBE2D1 (ubiquitin conjugating enzyme E2 D1)
- UBE2N (ubiquitin conjugating enzyme E2 N)
- UBE3A (ubiquitin protein ligase E3A)
- USP7 (ubiquitin specific peptidase 7)
- VHL (von Hippel-Lindau tumor suppressor)
- YWHAG (tyrosine 3-monooxygenase/tryptophan 5-monooxygenase activation protein gamma)
- YWHAZ (tyrosine 3-monooxygenase/tryptophan 5-monooxygenase activation protein zeta)

GO term: negative regulation of TORC1 signaling
Any process that stops, prevents or reduces the frequency, rate or extent of TORC1 signaling.
Identifier: GO:1904262
Synonyms: down regulation of TORC1 signal transduction; down regulation of TORC1 signaling; down-regulation of TORC1 signal transduction; down-regulation of TORC1 signaling; downregulation of TORC1 signal transduction; downregulation of TORC1 signaling
Parent terms: is a negative regulation of TOR signaling; is a regulation of TORC1 signaling
Regulates: negatively regulates TORC1 signaling
